Purkinje myocyte to ventricular cardiac muscle cell signaling (GO:0086029)
Mus musculus, miEAA, GO Annotations indirect mature

microRNAs (7):
- mmu-miR-3473a
- mmu-miR-883b-5p
- mmu-miR-425-5p
- mmu-miR-17-5p
- mmu-miR-1943-5p
- mmu-miR-185-5p
- mmu-miR-882
